# Gli3 (GLI-Kruppel family member GLI3)

Organism: Mus musculus
Source: RegNetwork

Targets (59):
Bmp2 Bmp4 Btrc Chd7 Csnk1a1 Csnk1d Csnk1e Csnk1g1 Csnk1g2 Csnk1g3 Fbxw11 Fgf10 Foxa2 Gli1 Gli2 Gli3 Gsk3b Hand2 Hbb-bh1 Hhip Hoxd12 Myf5 Prkaca Prkacb Prkx
Ptch1 Ptch2 Pthlh Runx2 Shh Ski Smo Sox2 Spop Stk36 Sufu Sumo2 Twist1 Ubc Wnt1 Wnt10a Wnt10b Wnt11 Wnt16 Wnt2 Wnt2b Wnt3 Wnt3a Wnt4 Wnt5a
Wnt5b Wnt6 Wnt7a Wnt7b Wnt8a Wnt8b Wnt9a Wnt9b Zic2
